Organism: Sus scrofa
Source: Gene Ontology annotations
Aspect: biological process
Evidence codes: IBA biological aspect of ancestor; IEA electronic annotation; IMP mutant phenotype

Genes annotated directly (3):
- TRPV1 (transient receptor potential cation channel subfamily V member 1): involved in, IBA; IEA
- TRPV4 (transient receptor potential cation channel subfamily V member 4): involved in, IMP (occurs in chondrocyte) PMID:19790068; IMP (occurs in choroid plexus epithelial cell) PMID:25681460
- TRPV5 (transient receptor potential cation channel subfamily V member 5): involved in, IBA; IEA

Genes annotated directly: involved in, IBA (4):
- CACNA1E (calcium voltage-gated channel subunit alpha1 E)
- CACNA1H (calcium voltage-gated channel subunit alpha1 H)
- CACNA1S (calcium voltage-gated channel subunit alpha1 S)
- TRPV3 (transient receptor potential cation channel subfamily V member 3)

Genes annotated directly: involved in, IEA (4):
- SLC24A2 (solute carrier family 24 member 2)
- TRPM2 (transient receptor potential cation channel subfamily M member 2)
- SLC24A4 (solute carrier family 24 member 4)
- TRPM1 (transient receptor potential cation channel subfamily M member 1)

GO term: calcium ion import across plasma membrane
The directed movement of calcium ions from outside of a cell, across the plasma membrane and into the cytosol.
Identifier: GO:0098703
Synonyms: calcium ion import into cell; calcium ion uptake into cell
Parent terms: is a calcium ion import; is a calcium ion transmembrane import into cytosol; is a inorganic cation import across plasma membrane; is a calcium ion import into cytosol
